Set: basolateral plasma membrane
Species: Homo sapiens
Database: Harmonizome dataset LOCATE Curated Protein Localization Annotations
Description: The region of the plasma membrane that includes the basal end and sides of the cell. Often used in reference to animal polarized epithelial membranes, where the basal membrane is the part attached to the extracellular matrix, or in plant cells, where the basal membrane is defined with respect to the zygotic axis. (Gene Ontology, GO_0016323)
Link: http://locate.imb.uq.edu.au/searchpages/HumanGO:0016323.shtml
Set type: cellular component
Association: protein-cellular component associations from low-throughput or high-throughput protein localization assays
Measurement: association by data aggregation

Genes (32):
ABCC6, AJAP1, APP, AQP3, AQP4, ATP5F1B, CD44, CD58, CDH1, CDH2, CDH5, CHRM3, EGFR, HEPH, HTR1A, IL6R, KATNAL2, KCNJ15, KCNJ4, M6PR, MAP4K2, MOG, PDXDC1, SLC10A1, SLC12A2,
SLC14A2, SLC22A2, SLC38A4, SLC4A4, SLC7A10, SLCO1B1, ZKSCAN8P1
